16715129-SuppTable2
Homo sapiens, Harmonizome dataset GeneSigDB Published Gene Signatures

Study: PMID:16715129
Link: http://genesigdb.org/genesigdb/signaturedetail.jsp?signatureId=16715129-SuppTable2
Set type: PubMedID
Association: gene-PubMedID associations by PubMedID of publication reporting gene signature
Measurement: association by data aggregation

Genes (699):
STX16, ARHGEF5, MYCBP2, PLEKHO1, CTDNEP1, ZBTB43, UPB1, MTNAP1, KLRC4, LHX6, SMU1, PTPN14, CPSF6, FBXW9, NOB1, TOPORS, EXOC7, SCAMP5, PCNP, BDH1, TWIST2, SRSF5, ITGAV, TYW1, LLPH,
GTPBP8, HLX, SPAG9, SLCO1A2, FNTA, OXLD1, SPATA7, CCNDBP1, ATR, NFASC, ZNF799, NOAZFP, NDUFS6, NKAPD1, GRM1, CLN5, UBL7, ZNF823, PPM1E, CRAT, AJUBA, ZFC3H1, TAF5L, YEATS4, ARPC5,
BAIAP2, HYCC1, U2SURP, UBE2A, PSEN2, SRD5A1, AP4S1, SWT1, PABPN1, MFSD11, C14orf119, RYK, GSS, SEMA5B, POLR2J2, RAC1, PSAP, STX4, KDM5A, NPLOC4, BRD3, AP5S1, PCCA, RPA3, PXYLP1,
PLAT, TRMT1, BORA, DYRK2, PSMC2, TBC1D23, SLC15A2, CTSK, STRN3, GRB2, CCNL1, CACNA1A, GALNT2, KLHL20, LGALS3BP, SMG7, PAIP1, SEL1L, UNC93B1, GLIS2, MTX2, LSM1, PRUNE1, IVD, ABL2,
ARID1A, SENP2, SEM1, PHF23, MTARC2, JAK2, HPS3, AQR, EFNA4, ATP6V0E1, ENTPD2, TBX19, GTF3C4, MRGBP, PXMP4, RBM18, BNIP1, TRUB2, PYROXD1, ALG9, LAMP1, GINS4, PMF1, EDEM2, SNAPC5,
PML, DNAJB8, EAF2, RNF170, CFAP20, ISG20, SLC37A2, AP3S2, APPBP2, TK1, BLVRA, COPS5, PDCL, DNAJC17, COLEC10, CLMN, GUCD1, MSANTD2, CPA3, KYAT1, MTF2, NINJ1, SPINK13, LRRC8A, GAN,
SDS, NGDN, ADAM9, RABGEF1, RCE1, SCAMP2, CES2, TTLL5, SRR, TSPAN3, PAQR6, AIF1L, JMJD6, CLDND1, CDC25B, BNIP2, CSTA, RALGDS, PRSS54, FSAF1, GOLGB1, PSTPIP1, ATP6V1H, MRPL58, MRPL32,
ICA1L, CDK5RAP1, RAB6A, LCMT2, B3GNT1, CTSV, MRM2, CLEC7A, PLOD3, INO80, CLPX, ADGRG1, C5, LRRC61, RECQL, IFI16, STARD3NL, MRPS7, LIAS, KLRD1, ZNF410, DNAJA2, PCSK2, PCYT2, MRPL48,
KPNA4, SLC25A14, ERCC3, ICE2, DUSP16, YEATS2, PHIP, BLZF1, ULK3, SUN1, CTDSPL2, CREB3L4, TCEA1, WDR83, SEMA4B, FBXO4, CD5, SYT11, DYNC2H1, VCF1, CDH6, GTSF1, PLGRKT, PRDM12, NEDD4,
PEX5, SLCO1B1, COG1, RAB21, RPA1, GALNT16, MKKS, LINS1, ETV6, ABCD4, KHDC4, ASZ1, ATF6, PSCA, SLC28A1, RNASE3, AIFM1, GTF2A2, DCXR, CLEC2B, MRPS14, SLC9D1, RAI14, PLEKHG3, PUM3,
FETUB, ANP32E, UGDH, PPIP5K1, GOLGA1, NUP107, NSUN2, UBE2Q1, UGCG, DRC8, PSAT1, NDUFA8, BBLN, HAUS4, KCNJ10, ASPHD2, MYL11, KNSTRN, FARSA, GABPB2, PLCH1, SLCO4A1, TNK2, ZNF213, PMPCA,
CD160, TIMP2, LPP, TOP2B, NUCKS1, PLCH2, SLC2A4RG, CMTM3, SLC25A36, GIMAP5, POP7, PPFIA1, CELF3, SNX27, TRIP13, DYNC1I2, FXN, SLC38A10, CCT5, MRPS28, MSL2, PRRC2B, DNAJC21, UBE2K, GZMH,
RIT1, RAD23A, PLPP7, TMEM231, PICALM, SLC12A9, RRBP1, IQGAP1, NECTIN4, NAV1, RBBP8, NUP85, TMEM87A, PDYN, PEX11A, MPI, POLR2M, PBX1, NCBP2, MAF1, COL4A1, PAFAH1B1, CHAC1, RXRA, XCL1,
MLF1, GYG1, SFRP1, FRS2, KCNK1, LLGL2, ZNF106, KIAA0753, MEF2D, TFIP11, ROGDI, PAEP, VIPAS39, NIP7, SLC48A1, MAP4K4, ATP6V1C1, CYB5D2, CPOX, RAD51, PPP1R13B, PRPSAP1, NT5C, DBF4, RAB3GAP2,
XRN1, ZNF627, CD200R1, DIS3, TANGO2, STX10, ARHGAP42, ST6GALNAC6, PRSS3, SYNJ2BP, NVL, CPSF4, CLK2, VPS45, CDH16, HDGF, RABL6, TNPO2, DERL1, RAB7A, TRIR, PLXNA2, CILP, STRA13, PDCD6,
RAD54B, ZSCAN10, MATN4, PMPCB, ALDH6A1, SH3GL3, COA1, ATP2A3, CKS2, P2RY13, MYO7B, MELK, DZIP3, FAM3B, CEP19, VPS41, EPS8, SPIN2A, PPP1R17, BAG4, NUP155, GCH1, PFKFB2, CDC14B, PRKAB2,
IARS1, AOPEP, SPAG4, ZBTB25, DCAF6, ZNF394, SPTLC1, CYB5B, SRGAP1, CELF4, BCHE, MED6, STXBP1, NUMA1, TOPBP1, KLHL24, CHST12, EIF3B, CUL4A, HAUS2, AGPAT2, CRKL, HGS, PCLO, RPL22,
FCN2, ENG, MEIS2, ARMC10, NPTX2, FCRL1, SLC16A3, YY1AP1, EFHC1, ASB7, CD86, SLC26A3, GADD45GIP1, CCN5, ARHGDIA, SEC61A1, SPTBN2, CPA6, PCID2, MFGE8, CSNK2A1, PGA5, MGAM, ZWILCH, CCL17,
MSTO1, CEP350, TRRAP, ODF2, NADSYN1, FBXL8, GPATCH2L, ARHGEF9, ACIN1, DUS1L, GGA2, ZNF564, GTF3C5, CACFD1, TRMT10C, ACTL6A, YWHAE, ABCC5, INPP5F, FRRS1L, CD48, CGN, ZNF146, YBX3, TRA2A,
TSC1, AIM2, DDX31, LONP2, CTSL, ATP1A2, CANT1, APOBEC1, KCNJ8, PCDH7, GET3, MME, FOCAD, PPCDC, UBE2C, TIPARP, BCL6, THAP1, RCAN3, FIGNL1, MID2, FIBP, UBN1, APTX, TACC1,
TNFRSF14, PBXIP1, ACBD6, DVL3, GGA3, MRPS2, LCMT1, IL13RA1, SCNN1A, SPG11, NOTCH1, PPP1R26, WDR33, APH1A, CCDC15, HMGN3, DNAAF5, RC3H2, PIP4P1, MCTP2, STX5, NEK11, ADAM15, SYK, BORCS5,
MORN1, ANKRD10, UBR1, AUH, BAHD1, EP400, TBC1D15, MSLN, AQP3, IL24, SIAE, NPL, TRPC1, C2CD3, POLB, EDDM3A, SDHD, TNFRSF11B, FAM120A, SLC20A2, GUCY2C, AP1G2, RNASE6, TMEM141, C1orf54,
TIMM17A, ACOX1, PPP6C, HRK, ESR1, NUDCD3, KCMF1, ORC6, ACTR5, UCP3, UQCRC2, ZNF136, ZNF281, TMEM41A, COL4A6, MDM2, NCEH1, KLHL7, OSTF1, DIDO1, SLU7, CPLANE1, SLAMF1, CDR2, LPGAT1,
VOPP1, GOLGA7, ZNF563, EPPIN, TIPE2, BRD9, ITCH, PIP5K1B, SGSH, SEPTIN10, PLA2G2A, ATP5MJ, SLCO1B3, PPM1D, SIRPA, COPS6, CCDC77, CD276, RBM4B, CIZ1, CHMP5, KIF5A, BCAS1, PLSCR3, PSPC1,
SBDS, NUP133, NDUFB5, SAXO6, PRSS8, KLF11, PIK3R4, ADORA2A, HCFC1R1, HDC, ACVR1B, HSPA12B, TSC22D2, FCRLA, NFIB, GMFB, MKRN2, MCM7, ATF2, NFS1, SPTB, COL27A1, ATP5MF, RGS20, ASH2L,
POLG, BDKRB2, TTPAL, SMIM19, MCMBP, ENO3, HCN4, GAA, ZKSCAN5, PHC3, LPAR1, PGLYRP4, VPS4A, ATP6V1G1, SFSWAP, ZNF442, LIPH, BCL2L14, PPP1R14D, SLC35D2, TJP2, SIX1, ZBTB7B, CTSW, ATP5MF-PTCD1,
FAM220A, MINDY1, MTHFSD, CYP3A7, FES, ADCY10, WDR83OS, DNASE2, RBM14, DYRK3, COQ4, CCP110, SFT2D3, PURB, HOMEZ, C1orf35, ARPC1B, FLT3, MALSU1, VRTN, DNAJC2, FADD, SRP14, RPL15, HOXD1,
KIRREL1, PARP4, CRP, C11orf68, TAF6, POGZ, GID8, CRYGD, TMEM116, CASR, GPR137B, TP53, TM4SF1, GNPAT, USP8, THOC6, LYAR, BRF2, MCCC1, SURF1, ZBTB1, KBTBD2, KAT6A, URM1
